MAP kinase tyrosine phosphatase activity
Schizosaccharomyces pombe, Gene Ontology annotations

Catalysis of the reaction: MAP kinase tyrosine phosphate + H2O = MAP kinase tyrosine + phosphate.

Identifier: GO:0033550
Synonyms: tyrosine-specific MAP kinase phosphatase activity
Parent terms: is a protein tyrosine phosphatase activity; is a MAP kinase phosphatase activity
Aspect: molecular function
Evidence codes: IBA biological aspect of ancestor; IDA direct assay; IEA electronic annotation; IMP mutant phenotype

Genes annotated directly (3):
- pmp1 (dual-specificity MAP kinase phosphatase Pmp1): enables, IDA (has input pmk1; part of negative regulation of cell integrity MAPK cascade) PMID:9427748; IBA
- pyp1 (protein tyrosine phosphatase Pyp1): enables, IDA (has input sty1; part of negative regulation of stress-activated MAPK cascade) PMID:10398679; IMP (has input sty1) PMID:7501024; IEA
- pyp2 (protein tyrosine phosphatase Pyp2): enables, IDA (has input sty1; part of negative regulation of stress-activated protein kinase signaling cascade) PMID:7657164; IMP (has input sty1) PMID:8649397; IEA
